Guillardia theta CCMP2712: curated Gene Ontology annotations
Source: UniProt-GOA
Evidence codes: IDA direct assay; IPI physical interaction

identical protein binding (molecular function, GO:0042802)
- GUITHDRAFT_111593 (Uncharacterized protein): enables, IPI with UniProtKB:L1J207 PMID:30158696

light-activated monoatomic ion channel activity (molecular function, GO:0010461)
- GUITHDRAFT_111593: enables, IDA (part of phototransduction) PMID:38462839

phototransduction (biological process, GO:0007602)
- GUITHDRAFT_111593: involved in, IDA PMID:38462839
